Organism: Homo sapiens
Source: ChEA3 tissue library, heart
Content: genes co-expressed with the factor in samples of this tissue

Co-expressed genes (299):
ACAD10, TADA2B, GAPVD1, MRRF, C2CD3, GNRHR2, PPP1R15B, KANSL1L, POLR1A, CD302, NUP43, GPR135, ZFP30, ZNF747, ZC3H18, SLC39A9, TRIM11, NOXA1, RWDD2A, IRAK2, GPATCH3, BAK1P1, RP11-477G18.1, DRICH1, POLR2H,
CEP78, PRKAG1, CERS4, ERCC6L, FCN3, GPAA1P2, HOMER3, CSF2RB, PGAP1, NSMCE1, TBL1X, RXYLT1, AC005154.7, RAB40B, CPSF2, PLEKHG2, SEC23B, KHNYN, RRAGC, NAE1, MTCO1P12, RP11-111M22.2, TET2, DVL1, VEPH1,
SELENOS, CBX2, YLPM1, MTRNR2L3, HEATR1, PSMD4, C19orf44, ABCC5, MAGT1, ADIPOR1, NPM1P17, MAST4, IL17RA, PKNOX1, KNTC1, GOLGB1, LRRFIP2, CFAP68, ARIH1, ZNF611, HMGN2, NCOR2, VCP, TOP1, ASTN2,
AFDN, PRPSAP1, VPS13C, PIK3C2A, IRS4, TYRO3, LUC7L2, GNS, STOM, SQSTM1, WNK1, ZNF471, PIGL, NCAM1, UGP2, AC024560.3, ZZEF1, AC240274.1, CAPN2, AHCY, MIGA1, TSHZ1, ARHGAP31, IQSEC1, RREB1,
MIDEAS, SNX19, DNHD1, AFF1, SMARCA2, OBSCN, PDZD2, EZH1, KLHL36, MADD, PLEKHM1P1, SAMD4A, PGPEP1, SVIL, UBAP1L, CPT1A, SATB1, FBXL18, ACACB, PHF2, ZNF862, SOCS7, MEF2D, ALPK3, INSR,
CEP104, SSX2IP, BICRAL, ARPIN, TNS1, RPL19, RALGAPA2, GPR157, HIPK2, DNAAF9, LRRC57, SNX1, ZXDC, TOB2, RBSN, IBA57, FOXJ2, PHLDB1, MTRNR2L6, MSI2, KANK1, ATP11A, PPARGC1B, TRAK1, IGSF9B,
DNAH1, VPS13D, CRCP, ERC1, PTPRM, ST3GAL1, SIK2, TCP11L2, HDAC4, ESYT2, ASH1L, RDH13, FEM1A, SIDT1, NFIA, RASAL2, GARRE1, CCDC40, LMTK2, ZHX2, PPARA, PTGFRN, AL354822.1, PCDHB13, UPB1,
CRYZL1, TACC2, PURA, LONRF2, TAPBP, PDZRN3, TNRC6A, ZBTB16, ARHGEF7, DCAF8, PCDHGA3, NCOA2, MYO18B, PCDHGA2, BICD2, NAV1, SPTBN1, RSPH3, ANKH, BCL2L13, SH3BP2, CH17-472G23.4, PI4KA, FLCN, MAP4,
HIPK1, SZT2, TNXB, ZCCHC14, PCDHGA6, H6PD, TFDP2, PRKCE, TRMT10B, FAM193A, MYO18A, CYTH1, GLIPR1L2, TRAPPC9, ANKS1A, THSD4, PITPNM2, STAG3L5P, GAS7, USF3, FOXJ3, SLC22A5, SDHAP2, LRCH1, TMEM192,
KIF1B, SPG11, HIVEP2, MGAT5, KLC1, NR2C2, GIGYF2, PHC3, C15orf40, MAPK9, HERC2, RBM33, CACNA1C, AKT2, IL12RB1, KANK2, ATG14, PCDHB9, MPRIP, KIF13A, GIT2, ARHGAP17, GBF1, NLRC3, PPIP5K1,
FBXO42, AAK1, TMEM127, PDE12, CHST3, PCDHGB7, ATP9A, MRTFB, PCDHGA5, PRXL2C, TRIM68, TMCC1, WDR37, LAMB2, INPP4A, CASZ1, CLUH, MTFMT, ARHGEF17, UBN1, CRY2, UVSSA, ARNT, ZBTB25, NR3C2,
TBC1D24, FAM120A, ITPR1, DRC3, IDO2, ATP1A2, TACC1, DOCK6, MAVS, ZNF592, ASB18, TNRC6B, MTR, C8orf44, NFIC, NHLRC2, PDE8A, TSPYL1, FOXO3, PCDHGB2, GINS3, MTUS1, ABHD2, GK5

Transcription factor: MECP2 (methyl-CpG binding protein 2)
